Condylomata Acuminata
Homo sapiens, DisGeNET, all sources

UMLS: C0009663
Class: Disease or Syndrome

Score below 0.1, mostly text-mined (73):
- TP53 (tumor protein p53)
- PDXP (pyridoxal phosphatase)
- CDKN2A (cyclin dependent kinase inhibitor 2A)
- IFNB1 (interferon beta 1)
- BCL2 (BCL2 apoptosis regulator)
- IFNA1 (interferon alpha 1)
- IFNA13 (interferon alpha 13)
- IFNG (interferon gamma)
- IL10 (interleukin 10)
- JUN (Jun proto-oncogene, AP-1 transcription factor subunit)
- PIK3CA (phosphatidylinositol-4,5-bisphosphate 3-kinase catalytic subunit alpha)
- PIK3CB (phosphatidylinositol-4,5-bisphosphate 3-kinase catalytic subunit beta)
- PIK3CD (phosphatidylinositol-4,5-bisphosphate 3-kinase catalytic subunit delta)
- PIK3CG (phosphatidylinositol-4,5-bisphosphate 3-kinase catalytic subunit gamma)
- SULT2A1 (sulfotransferase family 2A member 1)
- ZAP70 (zeta chain of T cell receptor associated protein kinase 70)
- AGRP (agouti related neuropeptide)
- BIRC3 (baculoviral IAP repeat containing 3)
- XIAP (X-linked inhibitor of apoptosis)
- STS (steroid sulfatase)
- DEFA1 (defensin alpha 1)
- DEFB4A (defensin beta 4A)
- EGFR (epidermal growth factor receptor)
- FCGRT (Fc gamma receptor and transporter)
- G6PD (glucose-6-phosphate dehydrogenase)
- GLB1 (galactosidase beta 1)
- ICAM3 (intercellular adhesion molecule 3)
- IDUA (alpha-L-iduronidase)
- IGF1R (insulin like growth factor 1 receptor)
- IL2 (interleukin 2)
- IL6 (interleukin 6)
- IL18 (interleukin 18)
- CXCL10 (C-X-C motif chemokine ligand 10)
- JAK1 (Janus kinase 1)
- MBL2 (mannose binding lectin 2)
- MKI67 (marker of proliferation Ki-67)
- PCNA (proliferating cell nuclear antigen)
- SERPINF1 (serpin family F member 1)
- PIN1 (peptidylprolyl cis/trans isomerase, NIMA-interacting 1)
- PTPN6 (protein tyrosine phosphatase non-receptor type 6)
- PTPN11 (protein tyrosine phosphatase non-receptor type 11)
- RPS27 (ribosomal protein S27)
- XCL1 (X-C motif chemokine ligand 1)
- STAT1 (signal transducer and activator of transcription 1)
- STAT2 (signal transducer and activator of transcription 2)
- TGFB1 (transforming growth factor beta 1)
- TTK (TTK protein kinase)
- VEGFA (vascular endothelial growth factor A)
- WNT1 (Wnt family member 1)
- UBL4A (ubiquitin like 4A)
- NR0B2 (nuclear receptor subfamily 0 group B member 2)
- ARTN (artemin)
- NDRG1 (N-myc downstream regulated 1)
- YAP1 (Yes1 associated transcriptional regulator)
- PDZD2 (PDZ domain containing 2)
- CADM1 (cell adhesion molecule 1)
- PYCARD (PYD and CARD domain containing)
- CD274 (CD274 molecule)
- IL22 (interleukin 22)
- FOXP3 (forkhead box P3)
- DNAJA4 (DnaJ heat shock protein family (Hsp40) member A4)
- PNPLA2 (patatin like domain 2, triacylglycerol lipase)
- MIB1 (MIB E3 ubiquitin protein ligase 1)
- IL21 (interleukin 21)
- BIRC7 (baculoviral IAP repeat containing 7)
- IL33 (interleukin 33)
- MPEG1 (macrophage expressed 1)
- MIR99B (microRNA 99b)
- HNP1 (Hypertensive nephropathy)
- MIR551B (microRNA 551b)
- DEFA1B (defensin alpha 1B)
- DEFB4B (defensin beta 4B)
- H3P10 (H3 histone pseudogene 10)
